presynapse
Homo sapiens, Gene Ontology annotations

The part of a synapse that is part of the presynaptic cell.

Identifier: GO:0098793
Synonyms: presynaptic terminal
Parent terms: is a cellular anatomical structure; part of synapse
Child terms with annotated genes: synaptic vesicle (253); presynaptic membrane (188); terminal bouton (47); axon terminus (114); presynaptic active zone (87); presynaptic endosome (9); presynaptic endocytic zone (11); presynaptic cytosol (26); presynaptic cytoskeleton (5)
Aspect: cellular component
Further genes annotated only to more specific terms: 435
Evidence codes: EXP inferred from experiment; IBA biological aspect of ancestor; IDA direct assay; IEA electronic annotation; IGI genetic interaction; IMP mutant phenotype; ISS sequence or structural similarity; NAS non-traceable author statement; TAS traceable author statement

Genes annotated directly (28):
- AAK1 (AP2 associated kinase 1): is active in, IBA | located in, ISS; IEA
- ACTB (actin beta): located in, TAS PMID:18331289
- APP (amyloid beta precursor protein): colocalizes with, IDA (part of glial cell; part of hippocampal formation; part of hippocampal neuron) PMID:25390368
- ATCAY (ATCAY kinesin light chain interacting caytaxin): located in, EXP PMID:16899818; IEA
- DISC1 (DISC1 scaffold protein): is active in, IDA PMID:16736468; IDA (part of glutamatergic synapse; part of neocortex) PMID:16736468
- DNAJC5 (DnaJ heat shock protein family (Hsp40) member C5): is active in, IBA; IEA
- HIP1 (huntingtin interacting protein 1): is active in, IBA | located in, IDA PMID:20074057
- METTL5 (methyltransferase 5, N6-adenosine): located in, IDA PMID:31564433; IEA
- MME (membrane metalloendopeptidase): located in, IGI with UniProtKB:Q61391 (part of dentate gyrus of hippocampal formation) PMID:14749444
- NRXN1 (neurexin 1): located in, NAS PMID:14522992
- PRSS12 (serine protease 12): is active in, IDA (part of glutamatergic synapse; part of cerebral cortex) PMID:12459588; IEA | located in, IEA
- RNF216 (ring finger protein 216): is active in, IBA
- SCRIB (scribble planar cell polarity protein): located in, EXP PMID:15182672; IEA
- SEPTIN4 (septin 4): is active in, IDA (part of dopaminergic synapse; part of midbrain) PMID:17296554
- SEPTIN8 (septin 8): located in, ISS; IEA | part of, ISS
- SH3GL1 (SH3 domain containing GRB2 like 1, endophilin A2): is active in, IBA
- SH3GL2 (SH3 domain containing GRB2 like 2, endophilin A1): is active in, IBA | located in, ISS; IEA
- SH3GL3 (SH3 domain containing GRB2 like 3, endophilin A3): is active in, IBA | located in, IEA
- SLC1A1 (solute carrier family 1 member 1): located in, ISS (part of hippocampal neuron; part of CA1 field of hippocampus)
- SLC4A8 (solute carrier family 4 member 8): located in, ISS (part of cerebral cortex; part of hippocampal formation; part of cerebellar cortex; part of brainstem); ISS (part of glutamatergic synapse; part of hippocampal formation); IEA
- SLC8A2 (solute carrier family 8 member A2): is active in, IBA | located in, IDA (part of parietal cortex; existence overlaps late adult stage) PMID:21382638
- SPHK1 (sphingosine kinase 1): is active in, IDA PMID:24929359; IMP PMID:24929359 | located in, ISS; IEA
- STX3 (syntaxin 3): is active in, IDA PMID:27662481; IMP PMID:27662481
- SYN1 (synapsin I): located in, IDA PMID:21441247; IEA
- SYNJ1 (synaptojanin 1): is active in, IBA | located in, IDA PMID:18093523; IEA
- SYNJ2 (synaptojanin 2): is active in, IBA | located in, ISS; IEA
- SYT11 (synaptotagmin 11): located in, ISS (part of excitatory synapse; part of hippocampal neuron; part of hippocampal neuron; part of inhibitory synapse)
- TBC1D24 (TBC1 domain family member 24): located in, EXP PMID:31257402; IEA

Genes annotated directly: located in, IEA (86):
ADCY1 ADORA2B AP2A1 AP2A2 AP2S1 AP3S1 APBA2 ATG7 ATP6V0D1 ATP6V1A BAIAP2 BAIAP3 BEST1 BLTP1 BSN BTBD8 C1QL1 CADPS CANX CAPN2 CDH2 CDK5 CHRD CHRM2 CHRNA1
CHRNA2 CHRNB3 DIAPH1 DNM2 DOC2B EFR3A FBXL20 FCHO2 FXR1 FXR2 GABBR1 GAK GIT2 GRIN3A GRM4 GSK3B HRH3 LIN7A LIN7B LIN7C MX1 MX2 NGFR NLGN1 NLGN3
NOG NRN1 OPRM1 PCLO PDZD11 PIP5K1C PLD2 PNOC PPP3CC RPH3AL SLC18A1 SLC22A1 SLC22A2 SLC22A3 SLC29A4 SLC2A1 SLC5A7 SLC6A12 SLC6A13 SNAP23 SNAP29 SNAP47 SNCA SNPH STX1B
STXBP1 STXBP2 STXBP3 SV2A SYP SYT12 TPRG1L UNC13C WNT3A WNT7A ZNF804A

Genes annotated directly: is active in, IEA (82):
DBNL, PFN2, FAAH, SHROOM4, SYT10, SEPTIN6, SLC29A1, ITGA2, CDK5R2, SPTBN2, RGS7BP, RAB8B, CACNB4, NPY5R, CNTN6, PRUNE2, RABAC1, NECAP1, DNM3, VAPB, GAD1, SNX9, PRAF2, VPS52, NPTX2,
PPP1CA, VPS35, UBE2M, SRPK2, PPFIBP2, RPL22, RMDN3, YWHAH, PPP1CC, DSTN, GNB5, GPM6A, S1PR1, ARF6, S1PR3, CAP1, BDNF, SCRN1, RAB33B, TRPC5, KIF1B, TNIK, AP1S1, S1PR2, DGKQ,
S1PR5, EPS15L1, DVL1, FLOT1, SLC2A4, CNRIP1, NAPA, CADPS2, YWHAG, KCNJ8, FBXO45, AP1G1, VPS18, NECAB2, BACE1, AP3D1, GAP43, DAAM1, AP3B2, PTK2B, CRMP1, DDN, LRFN2, SEMA7A, THY1,
RGS7, ARPC2, ARFGEF2, VPS16, KIF21A, S1PR4, NAPEPLD

Genes annotated directly: is active in, IEA | located in, ISS; IEA (4):
- CPLX1 (complexin 1)
- CPLX2 (complexin 2)
- ROGDI (rogdi atypical leucine zipper)
- OPHN1 (oligophrenin 1)

Genes annotated directly: located in, ISS; IEA (26):
- CABP4 (calcium binding protein 4)
- SRCIN1 (SRC kinase signaling inhibitor 1)
- SLC6A1 (solute carrier family 6 member 1)
- HTR2A (5-hydroxytryptamine receptor 2A)
- GRIA1 (glutamate ionotropic receptor AMPA type subunit 1)
- HAP1 (huntingtin associated protein 1)
- SLC6A17 (solute carrier family 6 member 17)
- GRK2 (G protein-coupled receptor kinase 2)
- SLC4A10 (solute carrier family 4 member 10)
- DLG4 (discs large MAGUK scaffold protein 4)
- ARHGAP44 (Rho GTPase activating protein 44)
- CYP46A1 (cytochrome P450 family 46 subfamily A member 1)
- DGKI (diacylglycerol kinase iota)
- PDLIM5 (PDZ and LIM domain 5)
- GRK3 (G protein-coupled receptor kinase 3)
- ANO1 (anoctamin 1)
- RAB3A (RAB3A, member RAS oncogene family)
- DNM1 (dynamin 1)
- CNR1 (cannabinoid receptor 1)
- SLC32A1 (solute carrier family 32 member 1)
- PRRT2 (proline rich transmembrane protein 2)
- C9orf72 (C9orf72-SMCR8 complex subunit)
- PRKN (parkin RBR E3 ubiquitin protein ligase)
- KCNA1 (potassium voltage-gated channel subfamily A member 1)
- GIT1 (GIT ArfGAP 1)
- SMCR8 (SMCR8-C9orf72 complex subunit)

Genes annotated directly: located in, ISS (4):
DNMBP FMR1 GRAP SEPTIN3

Complexes and other annotated entities (3):
- Amyloid-beta protein 42 oligomeric complex: colocalizes with, IDA (part of hippocampal neuron) PMID:25390368
- Neuronal AP-3 Adaptor complex, sigma3a variant: located in, IEA
- Neuronal AP-3 Adaptor complex, sigma3b variant: located in, IEA
